# PGR 26153859 ChIP-Seq MCF-7 Human BreastCancer

Organism: Homo sapiens
Source: Enrichr library ChEA 2022
Set type: target genes near binding peaks of a transcription factor in ChIP experiments
Resource: https://maayanlab.cloud/chea3/

Genes (816):
AAAS, AAMP, ABCA2, ABCA3, ACD, ACE, ACER3, ACHE, ACP6, ACSF3, ACTB, ADAMTS7, ADARB1, ADCK5, ADGRD1, ADGRD2, ADRM1, AGAP3, AGBL2, AGBL5, AGPAT3, AHCYL1, AHNAK2, AHSA1, AIF1L,
AJUBA, AKAP1, ALDH1A3, ALDH3B1, ALKBH2, ALOXE3, AMBRA1, AMZ2, ANAPC2, ANG, ANKRD11, ANKRD13D, ANKRD17, ANKRD35, ANKRD46, ANTKMT, ANXA2R, ANXA9, AP1G1, AP1G2, AP1S1, AP2S1, AP3B2, AP3S2, APEX1,
APH1A, AQP6, ARC, ARF3, ARFGAP2, ARFGEF2, ARHGAP1, ARHGEF2, ARL1, ARL6IP1, ARPC4, ARRDC1, ASIC1, ASS1, ATAD2, ATG16L2, ATG2A, ATG7, ATP1A1, ATP2C2, ATP5MC2, ATP9A, AXIN2, B4GAT1, BANP,
BAZ2B, BBS1, BCAR1, BCAR3, BCCIP, BCDIN3D, BCL3, BCL9L, C2CD4D, CA4, CACNB3, CALB1, CALM1, CALN1, CAMSAP1, CARMIL3, CASKIN2, CBFA2T3, CBS, CCDC107, CCDC166, CCDC200, CCDC33, CCDC59, CCDC61,
CCDC78, CCDC85C, CCDC88C, CCDC90B, CCNYL1, CCT2, CCT7, CD58, CD63, CD79B, CDH15, CDH26, CDH4, CDK18, CDK5, CELSR2, CENPN, CFAP73, CGN, CHCHD5, CHEK2, CHI3L1, CHKA, CHRAC1, CHRM1,
CHTOP, CIART, CIZ1, CKS1B, CLDN4, CLDN9, CLDND1, CLTC, CMIP, CNPY2, CNPY4, CNTRL, COIL, COL20A1, COL27A1, COL9A3, COMMD5, COPB2, COPZ1, COX14, CPN2, CPPED1, CPSF1, CRAT, CRIP1,
CRIP2, CRISPLD2, CSF1, CSRNP2, CSRP1, CSRP2, CSTF1, CSTF2T, CTCFL, CTHRC1, CTSZ, CTTN, CTU2, CUEDC1, CYB561, CYB561D1, CYB5R1, CYBA, CYC1, DAGLB, DBI, DBN1, DBNDD1, DCAF7, DDX23,
DDX41, DDX42, DECR1, DEF8, DENND3, DENR, DERL1, DHRS1, DHRS13, DHRS4, DHX40, DNAJC14, DNAJC4, DNAL1, DNASE1L2, DPM3, DPP9, DPY19L4, DRC4, DSTYK, DUS2, DUSP13B, DUSP22, DYNC1H1, E2F6,
EARS2, EBI3, ECH1, EDEM1, EDEM3, EEF1D, EEF1G, EIF1AD, EIF2B5, EIF3E, EIF4A2, EIF4B, EIF4E, EMC3, ENSA, ENTPD5, EPPK1, ERBB3, ERCC1, ERICH6, ERLN, ERP44, ESRP1, ESRP2, EXD2,
FAABTP, FADS2, FAM178B, FAM20C, FAM91A1, FARSA, FBXL19, FBXL6, FBXO31, FCMR, FDPS, FEZF2, FGD2, FIBCD1, FIBP, FIS1, FKBP15, FKBP9, FLOT1, FMC1, FMC1-LUC7L2, FOXA1, FRA10AC1, FSCN1, FTSJ3,
FZD1, GABPB2, GADD45G, GAL3ST4, GALK1, GDPD1, GET1, GFOD1, GH1, GLG1, GLMP, GNG13, GPAA1, GPR37L1, GPRIN2, GPT, GREB1, GRINA, GRK2, GRK6, GSDMD, GSTA4, GSTM1, GSTM2, GSTZ1,
H2AC11, H2AC21, H2BC21, H2BC5, H4C1, H4C5, H4C8, HACL1, HAGH, HCFC1R1, HDC, HES7, HIGD2A, HIPK1, HIRIP3, HMGN4, HNF4A, HNRNPA2B1, HNRNPH1, HPD, HS3ST5, HSD17B4, HSD3B7, HSPA2, HSPA6,
HSPB1, IER5L, IFNGR1, IFRD1, IFT22, IFT74, IGDCC4, IGFBP6, IGSF3, IKBKE, IKBKG, IL17C, ILF2, IMPDH1, INAVA, INTS2, IQSEC1, IRF2BPL, ISG20, IST1, ISY1-RAB43, ITGB2, ITGB4, IVNS1ABP, KCNH6,
KCNN4, KIF22, KIFC2, KLF10, KLHDC4, KNL1, KPNA2, KRT7, KRT8, KRT80, KRT86, LARP4, LASP1, LCA5L, LDHD, LEO1, LETMD1, LGR6, LHX6, LINGO1, LINGO4, LLGL2, LPCAT1, LPIN3, LRATD2,
LRIG2, LRR1, LRRC49, LTA4H, LUC7L2, LYNX1, LYPD2, LYRM2, LYSMD1, MADD, MAN1B1, MAPK15, MARK2, MARVELD3, MBD6, MBTPS1, MC1R, MCCC1, MCL1, MDC1, MDM4, MDP1, MED16, MEST, METRN,
METRNL, METTL26, METTL2A, MGAT1, MLLT11, MLPH, MOCS3, MOK, MON1B, MON2, MRC2, MRNIP, MROH6, MRPL24, MRPL48, MRPL55, MRPS23, MRRF, MSL2, MTCH2, MTMR11, MTSS1, MUC12, MUC20, MUC4,
MVB12B, MYL6, MYNN, MYO15B, MYO7A, MZF1, NAGK, NARS2, NBN, NCOA7, NCOR2, NDRG1, NDUFC2-KCTD14, NDUFS3, NDUFS7, NDUFV1, NEIL1, NEMF, NEURL2, NFASC, NFATC2, NHP2, NINJ1, NKPD1, NME1,
NOL11, NOP9, NPEPL1, NPTN, NR4A1, NR6A1, NRBP2, NRDE2, NSA2, NSUN4, NTNG1, NTRK2, NUBP1, NUDT17, NUDT3, NUF2, NUMA1, NUP153, NXNL2, OBSL1, OMP, ONECUT1, ORAI2, ORC4, OSBPL2,
OSBPL7, OSGIN1, OXA1L, PA2G4, PAGR1, PAPOLA, PAQR4, PARP10, PARP2, PAXX, PCBP2, PCMT1, PCNP, PDE4DIP, PDE6B, PDZK1, PEAR1, PEX11B, PHACTR3, PHKG2, PHLDA3, PHLPP2, PHYKPL, PI4KB, PIEZO1,
PIGB, PIK3C2B, PIP4K2C, PIP5K1A, PIP5KL1, PITPNC1, PLCG1, PLCG2, PLEC, PLOD3, PLS1, PLXDC1, PMEPA1, PMVK, PNKD, PNP, POLG, POLG2, POLR3E, PPCDC, PPM1B, PPM1J, PPP1R16A, PPP4R3B, PPP6R3,
PRDM7, PREX1, PRIM1, PRKAR1A, PRMT5, PRMT6, PRMT7, PRPF3, PRR15L, PRR29, PRSS22, PRSS8, PSCA, PSMB3, PSMB4, PSMD4, PSMD7, PTMA, PTPRG, PUF60, PUM2, PUS10, PXN, PYCR3, PYM1,
QTGAL, RAB11A, RAB13, RAB1B, RAB43, RABEPK, RABGAP1, RABL6, RAD52, RAE1, RAET1G, RALGDS, RAP2B, RARG, RASAL1, RASAL3, RASGRF1, RASSF3, RBBP8NL, RBM14-RBM4, RBM22, RBM38, RBM39, RBSN, RDH16,
RECQL5, REPIN1, RETREG1, RFC1, RFC5, RFX5, RGS16, RGS3, RHOT2, RHPN1, RIDA, RIF1, RIMS2, RIPOR1, RIPOR3, RMND1, RMND5B, RNF121, RNF224, RORC, RPL12, RPL36AL, RPL38, RPL8, RPN1,
RPRD2, RPS11, RPS12, RPS15A, RPS21, RPS26, RPS27, RPUSD3, RRBP1, RSBN1, RSBN1L, RSRC1, RUFY1, S100A2, SACK1A, SACK1E, SACM1L, SAP30BP, SCAF11, SCAND3, SCN4A, SCRIB, SCYL1, SEC16A, SEC23A,
SEC23IP, SELENBP1, SEPTIN9, SERPINA1, SERPINA3, SERPINH1, SET, SETDB1, SF3B4, SH2B1, SHARPIN, SHF, SHKBP1, SIX4, SLC12A4, SLC12A9, SLC1A5, SLC22A8, SLC25A19, SLC25A24, SLC25A25, SLC25A42, SLC27A4, SLC33A1, SLC33A2,
SLC35B1, SLC35E3, SLC38A8, SLC39A1, SLC39A13, SLC39A4, SLC3A2, SLC45A3, SLC45A4, SLC8B1, SLURP1, SMARCC2, SMARCD2, SMARCD3, SMG8, SMIM10L1, SMIM5, SMURF2, SMYD5, SNAI1, SNTB2, SNX27, SNX8, SOCS2, SOS1,
SP7, SPATA2, SPATA2L, SPATC1, SPEF1, SPI1, SPTBN2, SPTSSB, SRRT, SRSF1, SRSF3, SS18L1, SSBP4, SSR1, ST3GAL2, STC2, STK11IP, STMP1, STPG4, STRADA, STX16, STXBP3, SULF2, SULT1A1, SUPT16H,
SUPT4H1, SUPT5H, SYT12, SYT6, SYT7, TACO1, TAF6L, TAMM41, TANGO6, TARBP2, TARS2, TBC1D2, TBC1D9B, TBCC, TBL3, TBX2, TCEA2, TDRKH, TEKT5, TEX22, TEX44, TFAP2A, TFAP2C, TFF1, TGFB1I1,
TGFB3, TIA1, TIPE3, TKFC, TLK2, TM7SF2, TMEM109, TMEM132A, TMEM14C, TMEM170A, TMEM248, TMEM259, TMEM39A, TMEM40, TMEM9, TMEM94, TMPRSS2, TMPRSS3, TNFAIP8L2-SCNM1, TNNI1, TNNT2, TNS2, TOGARAM1, TOMM40, TONSL,
TPD52L1, TPD52L2, TPK1, TPM3, TRAF1, TRAPPC2L, TRAPPC9, TRIB1, TRIM33, TRIM41, TRIM56, TRIM7, TRIP6, TROAP, TSEN54, TSNARE1, TSPAN16, TTLL9, TUBB3, TUFT1, TUT1, TXN, TXNIP, TYW2, UBAC1,
UBC, UBE2I, UBE2Q1, UBE2T, UBE2V1, UBE3B, UFSP1, ULK3, UMODL1, UNC5B, UPK2, USP8, UVSSA, VGF, VKORC1, VPS13B, VPS28, VPS33A, VPS51, WBP1L, WBP4, WDR4, WDR59, WDR73, WDR74,
WDR90, WNK2, WWOX, WWP1, YLPM1, YME1L1, YPEL2, YWHAQ, YWHAZ, ZBTB45, ZBTB7B, ZC3H10, ZC3H3, ZCCHC14, ZCCHC8, ZCWPW1, ZDHHC4, ZHX1, ZHX3, ZMYM2, ZNF16, ZNF169, ZNF2, ZNF250, ZNF282,
ZNF300, ZNF335, ZNF34, ZNF462, ZNF500, ZNF623, ZNF629, ZNF687, ZNF7, ZNF768, ZNF785, ZNF831, ZNF839, ZNHIT2, ZSCAN10, ZSCAN22

Study: PMID:26153859
